# MP_ABNORMAL_LUNG_SIZE

Organism: Mus musculus
Source: MSigDB 2026.2.Mm, Mammalian Phenotype Ontology

anomaly in the size of the lung compared to controls

Members (178):
Abca3, Acan, Ace2, Adam17, Adamts18, Adgra2, Adgrf5, Adk, Adra2b, Apbb2, Atg101, Atmin, Atp23, Atp7a, Atr, Bag6, Bmal1, Btbd18, Cby1, Ccdc124, Ccdc33, Ccn2, Cdk13, Cela1, Celsr1,
Cilk1, Cldn18, Col2a1, Cplane1, Cplane2, Creb1, Crebbp, Csrp3, Cyld, Dagla, Dchs1, Dedd, Dennd1b, Dhcr7, Dlg1, Dusp14, Dynll1, Ecsit, Emb, Errfi1, Esr1, Fat4, Fbln1, Fbxw5, Fen1,
Fendrr, Fgf10, Fgf18, Fgf9, Fgfr2, Foxf1, Fstl1, Fubp1, Fuz, Fxr1, Gli2, Gli3, Gpc3, Gpi1, Grb10, Greb1l, Hbegf, Hck, Hdnr, Hectd3, Hes1, Hey2, Hhip, Hlx, Hnrnpa3,
Hoxa5, Hpcal4, Hspb8, Hyal1, Ids, Ift88, Igf2r, Impact, Irx1, Kcnab3, Kcnd1, Kcnq1ot1, Kdm1a, Kif7, Klf3, Lama5, Lamc1, Ldha, Lhcgr, Lox, Lrp4, Lrrc8a, Ltbp4, Mapk6, Mark2,
Mgp, Mks1, Mmp14, Mtg1, Mycn, Myog, Myzap, Ncoa1, Nek6, Nfe2l2, Nfib, Nkx2-1, Nol3, Npc1, Npc2, Nr3c1, Nubp1, Padi6, Pbrm1, Pbx1, Pcnt, Pcsk5, Pdgfra, Pik3cb, Pkd1,
Por, Ppargc1a, Prdm16, Prrx1, Ptger4, Ptges3, Pth1r, Pthlh, Raf1, Rap1gds1, Rdh10, Rnf213, Rnf34, Rspo2, Scn5a, Scnn1g, Scrib, Sec24b, Shh, Siglec1, Snord50a, Snord50b, Snx5, Sox11, Speg,
Spin4, Spp1, Stk40, Sufu, Syne1, Tbc1d25, Tbc1d32, Tcf21, Tgfb3, Thbd, Thoc2, Tlr2, Tlr4, Tmem132a, Trps1, Twist2, Vamp4, Vangl2, Wbp11, Wdr35, Wnt2, Wnt5a, Wnt7b, Wt1, Wwtr1,
Zfp521, Zfpm2, Zmynd11

Exact source: MP:0004881
